positive regulation of cell migration
Macaca mulatta, Gene Ontology annotations

Any process that activates or increases the frequency, rate or extent of cell migration.

Identifier: GO:0030335
Synonyms: up regulation of cell migration; up-regulation of cell migration; upregulation of cell migration
Parent terms: is a regulation of cell migration; is a positive regulation of cell motility
Regulates: positively regulates cell migration
Child terms with annotated genes: positive regulation of leukocyte migration (100); positive regulation of endothelial cell migration (76); positive regulation of epithelial cell migration (33); positive regulation of fibroblast migration (6); positive regulation of smooth muscle cell migration (13); positive regulation of cell migration by vascular endothelial growth factor signaling pathway (1); positive regulation of trophoblast cell migration (6); positive regulation of wound healing, spreading of epidermal cells (4); positive regulation of glial cell migration (4); positive regulation of substrate-dependent cell migration, cell attachment to substrate (2); positive regulation of cell chemotaxis to fibroblast growth factor (2); positive regulation of cardiac neural crest cell migration involved in outflow tract morphogenesis (3); positive regulation of mesenchymal stem cell migration (1); positive regulation of hematopoietic stem cell migration (2); positive regulation of metanephric mesenchymal cell migration (3); positive regulation of neuron migration (13)
Aspect: biological process
Evidence codes: IBA biological aspect of ancestor; IEA electronic annotation; ISS sequence or structural similarity

Genes annotated directly (4):
- CCL3 (chemokine (C-C motif) ligand 3): involved in, IBA; ISS
- CXCL16 (C-X-C motif chemokine ligand 16): involved in, IEA; IBA
- FLT1 (fms related receptor tyrosine kinase 1): involved in, IEA; IBA
- PTK2B (protein tyrosine kinase 2 beta): involved in, IEA; IBA

Genes annotated directly: involved in, IBA (47):
CCL1, CCL13, CCL14, CCL15, CCL16, CCL18, CCL19, CCL2, CCL21, CCL22, CCL23, CCL25, CCL4L1, CCL8, CSF1R, CX3CL1, CXCL12, FLT4, LOC100423131, LOC100423954, LOC100426537, LOC100430627, LOC114673087, PDGFC, PDGFD,
PLET1, PTK2, PTP4A1, SEMA3A, SEMA3B, SEMA3C, SEMA3D, SEMA3E, SEMA3F, SEMA3G, SEMA4A, SEMA4B, SEMA4C, SEMA4F, SEMA4G, SEMA5A, SEMA5B, SEMA6B, SEMA6C, SEMA6D, SEMA7A, XCL1

Genes annotated directly: involved in, IEA (146):
ACTG1 ACTN4 ACVR1 ADAM10 ADAM17 ADAM9 ADRA2A AGER AIF1 AKT1 AKT2 AKT3 ANGPTL3 ATM BCAR1 BMP2 BMP4 CARMIL1 CARMIL2 CASP8 CASS4 CCAR1 CCR1 CDC42 CDH13
CDH5 CEMIP CEP43 CLDN1 CLDN3 CLDN4 CLEC7A COL1A1 CPNE3 CRIPTO CSF1 CXCR4 DAAM2 DAB2 DDRGK1 EDN1 EGF EGFR ELP3 ELP5 ELP6 EPHA1 EPHA2 EPHA4 EPHB2
EZH2 FER FERMT1 FERMT2 FERMT3 FGF1 FGR FZD4 GCNT2 GPNMB GRB7 GRN HAS2 HBEGF HGF HRAS HSPA5 HSPA8 IGF1 IGF1R IGSF8 IL1B INSR ITGA6 ITGAD
ITGAV ITGB3 LAMB1 LAMC2 LEF1 LGR6 LRRC15 MAZ MDK MGAT5 MIEN1 MMP14 MMP7 MYADM MYLK MYO1C MYOC NEDD9 NOTCH1 NRP1 NTF3 NTRK3 NUMB P2RX4 PAK1
PDCD10 PDGFRA PDGFRB PDPN PECAM1 PIK3CD PINK1 PODXL PPP3CA PRKCA RAB40B RACK1 RAP2A RET RHOD RICTOR RIPOR1 ROCK2 ROR2 SDCBP SH3RF2 SMIM22 SMO SNAI1 SNAI2
SOD2 SPAG9 SPHK1 SPRY2 STAT3 SUN2 TGFBR1 THBS1 TIAM1 TRADD TRIM32 TRIP6 TWIST2 VEGFA VEGFC VIL1 VSIR WNT5B XBP1 ZNF10 ZNF304

Genes annotated directly: involved in, IBA; IEA (14):
ARHGEF39 CCL11 CCL26 CCL5 CCL7 CCN1 FAM110C FAM89B KDR KIT PDGFA PDGFB SACK1H SEMA4D

Genes annotated directly: involved in, IEA; ISS (5):
- CTSH (cathepsin H)
- F2R (coagulation factor II thrombin receptor)
- F2RL1 (F2R like trypsin receptor 1)
- GPER1 (G protein-coupled estrogen receptor 1)
- TGFB1 (transforming growth factor beta 1)

Further genes annotated to more specific terms (190):
TNFSF18, GAS6, SMOC2, FUT1, RAPGEF2, IGFBP5, PRKCE, SERPINE1, GLIPR2, FGF10, PIK3CG, TGFB2, LGMN, CX3CR1, WNT5A, SPARC, ABL1, CAPN7, ANGPT4, CLASP2, MRGPRX2, STK39, PIK3C2A, SMURF2, PLCG1,
APP, JCAD, ENPP2, CD99, FOXP1, CCR6, PRKD2, JAM2, TREM2, GAB1, THY1, SWAP70, ZC3H12A, ASCL2, MAPK3, MAPK1, BMPR2, ACVR1B, PPM1F, C5AR1, DOCK4, AGO2, RHOJ, PDPK1, SOX9,
RARRES2, MSTN, MET, C3AR1, SIRT1, VEGFB, ITGB1, NOS3, GFUS, SYDE1, FBXO5, RREB1, FGF16, FGF18, LGALS3, PTN, CXCL13, FADD, CALR, HDAC9, EDN2, ADAM8, RAC1, XG, LOC106995376,
GREM1, CCR2, NCKAP1L, CMKLR1, ETS1, DNM1L, DOCK8, TMEM102, DOCK7, RELN, PERP, VTN, SPI1, MAPRE2, TRPV4, MOSPD2, SP1, MIA3, TEK, DOCK5, NSMF, MTOR, MCU, GATA3, CD40,
VEGFD, MADCAM1, ICAM1, P4HB, GATA2, KIF20B, BAG4, CLASP1, CXCL17, AKIRIN1, PYCARD, SRC, CD74, PLK2, ANGPT1, TGFBR3, ADAMTS1, LYVE1, DAB2IP, ANXA1, CAMK1D, ZP3, STK4, RHOA, CCR7,
PLCG2, ATP5F1A, PIK3CB, HSPB1, RAC2, GPLD1, FOXC2, RIN2, STAT5A, RRAS, ARHGEF2, FGF7, NR4A3, PRKD1, ARF6, PLPP3, FGFR1, F7, PLAA, ANXA3, IFNG, WNK1, EPB41L4B, TMEM201, HDAC7,
SRPX2, RAB11A, IL23A, FPR2, PLA2G7, RTN4, AGT, OXSR1, RAB25, ZNF609, BMP7, SEMA6A, DAPK2, PTPRC, CREB3, PLVAP, HMOX1, PGF, DMTN, NIPBL, SHTN1, THBS4, ATOH8, HIF1A, ANO6,
HDAC6, MAP2K3, TNFRSF14, CXCL10, C1QBP, LOC100427967, PFN1, MMP9, EDN3, ADAT2, IL12A, LOC106993942, A0A5F7ZLK6, FGFBP1, FN1
